CLEC14A (Homo sapiens): relations recorded in MSigDB transcription factor motif sets

CLEC14A has its expression controlled by ETS1; ETS2; MYOD1; REPIN1; TCF12; TFAP4; ZBTB18.